Organism: Mus musculus
Source: Mouse Genome Informatics, Mammalian Phenotype annotations of single-gene genotypes

Genes whose perturbation gives this phenotype (3):
- Cd59b (CD59b antigen): Cd59b<tm1Jha>/Cd59b<tm1Jha> PMID:12594949
- Hp (haptoglobin): Hp<tm1Skl>/Hp<tm1Skl> PMID:9731043
- Cd59a (CD59a antigen): Cd59a<tm1Bpm>/Cd59a<tm1Bpm> PMID:11435315

Phenotype: hemoglobinemia
the presence of free hemoglobin in the blood plasma, an indication of significant intravascular hemolysis
Identifier: MP:0000332
Synonyms: haemoglobinaemia; haemoglobinemia
Parent terms: is a increased circulating protein level
